GO term: positive regulation of cellular response to heat
Species: Mus musculus
Database: Gene Ontology annotations
Description: Any process that activates or increases the frequency, rate or extent of cellular response to heat.
Identifier: GO:1900036
Synonyms: activation of cellular response to heat stress; positive regulation of cellular response to heat stress; up regulation of cellular response to heat stress; up-regulation of cellular response to heat stress; upregulation of cellular response to heat stress
Parent terms: is a positive regulation of cellular process; is a positive regulation of response to stimulus; is a regulation of cellular response to heat
Regulates: positively regulates cellular response to heat
Aspect: biological process
Evidence codes: IEA electronic annotation; ISO sequence orthology; ISS sequence or structural similarity

Genes annotated directly (1):
- Ier5 (immediate early response 5): involved in, ISS; IEA; ISO
